Gene-disease associations from all sources, text mining included, DisGeNET
Organism: Homo sapiens

Acute posthaemorrhagic anaemia: EPAS1
Acute promyelocytic leukaemia differentiation syndrome: CXCL8, CCL5, THBD
Acute promyelocytic leukemia, in remission: PRAM1
Acute psychosis: CRP, IL6, TNF
Acute pulmonary congestion: CCN2
Acute radiation enteritis: GCG
Acute radiation toxicity: TP53
Acute renal failure due to ischemia: TOR2A, MIOX
Acute repetitive seizure: PCDH19
Acute rhabdomyolysis: CACNA1S, RYR1, CTDP1, LPIN1, TANGO2
Acute rheumatic heart disease: BMI1, SMARCA4
Acute rhinosinusitis: CRP
Acute right ventricular failure: C20orf181
Acute sciatica: OPRM1, GAL
Acute severe refractory exacerbation of asthma: CSF2, IL3, IL5, RNASE3
Acute suppurative appendicitis: TLR4
Acute tonsillitis: LBR, NT5E
Acute toxic hepatitis: CTLA4
Acute transient psychotic disorder: BIN1, ANK3, VSNL1, TOMM40
Acute tuberculosis: IFNG
Acute ulcer: CAT
Acute upper respiratory infection: CFTR, IL6
Acute urinary tract infection: ANXA2, CD36, IL24
Acute uveitis: CRP
Acute vascular graft rejection: CD59, TNF, KL, FGL2
Acute viral bronchiolitis: CX3CR1, CCL5, VDR
Acute zonal occult outer retinopathy: PDC
Acute-on-chronic respiratory failure: IMMT
Acyl-CoA Dehydrogenase Family, Member 9, Deficiency of: ACAD9
Adactyly: NEK1, DOLK
Addicted to heroin: BDNF
Addisonian crisis: STAR, NR0B1, NR3C1, AAAS
Adductor longus contractures: OPA1
Adenine phosphoribosyltransferase deficiency: APRT, DLD, XDH
Adenocarcinoid tumor: ELK3, EPHB1, SLC6A2, ERBB2, PAX5
Adenocarcinoma in tubulovillous adenoma: MSLN
Adenocarcinoma of anal canal: ACAD8
Adenocarcinoma of cecum: KRAS, NT5E
Adenocarcinoma of liver: DNLZ, CYP24A1, EGFR
Adenocarcinoma of lung stage IIIB: EGFR
